ICD10:N04
Homo sapiens, DISEASES (Jensen lab), knowledge channel; confidence from 1 to 5

Genes annotated directly: confidence 5, MedlinePlus (5):
- LAMB2 (laminin subunit beta 2)
- NPHS1 (NPHS1 adhesion molecule, nephrin)
- NPHS2 (NPHS2 stomatin family member, podocin)
- PLCE1 (phospholipase C epsilon 1)
- WT1 (WT1 transcription factor)
